Organism: Homo sapiens
Source: miEAA, GO Annotations indirect mature

microRNAs (921):
hsa-let-7a-2-3p hsa-let-7a-5p hsa-let-7b-5p hsa-let-7c-5p hsa-let-7d-5p hsa-let-7e-5p hsa-let-7f-5p hsa-let-7g-3p hsa-let-7g-5p hsa-let-7i-5p hsa-miR-1-3p hsa-miR-1-5p hsa-miR-100-3p hsa-miR-100-5p hsa-miR-101-3p hsa-miR-103a-3p hsa-miR-106a-5p hsa-miR-106b-5p hsa-miR-107 hsa-miR-10a-3p hsa-miR-10b-3p hsa-miR-10b-5p hsa-miR-1183 hsa-miR-1200 hsa-miR-1208
hsa-miR-122-5p hsa-miR-1224-3p hsa-miR-1224-5p hsa-miR-1225-3p hsa-miR-1226-3p hsa-miR-1226-5p hsa-miR-1227-3p hsa-miR-1229-3p hsa-miR-1233-3p hsa-miR-1233-5p hsa-miR-1236-3p hsa-miR-1237-5p hsa-miR-1238-5p hsa-miR-124-3p hsa-miR-1244 hsa-miR-1245b-5p hsa-miR-1246 hsa-miR-1247-3p hsa-miR-1251-5p hsa-miR-1252-5p hsa-miR-1253 hsa-miR-1257 hsa-miR-125a-3p hsa-miR-125a-5p hsa-miR-125b-5p
hsa-miR-126-5p hsa-miR-1260b hsa-miR-1266-5p hsa-miR-1271-5p hsa-miR-1273h-5p hsa-miR-128-3p hsa-miR-1283 hsa-miR-1286 hsa-miR-129-1-3p hsa-miR-129-5p hsa-miR-1290 hsa-miR-1292-3p hsa-miR-1293 hsa-miR-1296-3p hsa-miR-1296-5p hsa-miR-1297 hsa-miR-1301-3p hsa-miR-1303 hsa-miR-1304-3p hsa-miR-130a-3p hsa-miR-130b-3p hsa-miR-130b-5p hsa-miR-1321 hsa-miR-1322 hsa-miR-1324
hsa-miR-133a-5p hsa-miR-1343-5p hsa-miR-135a-3p hsa-miR-136-5p hsa-miR-137-3p hsa-miR-138-5p hsa-miR-140-3p hsa-miR-141-5p hsa-miR-142-3p hsa-miR-142-5p hsa-miR-143-5p hsa-miR-145-5p hsa-miR-1468-3p hsa-miR-147a hsa-miR-148a-3p hsa-miR-148a-5p hsa-miR-148b-3p hsa-miR-148b-5p hsa-miR-149-3p hsa-miR-149-5p hsa-miR-151a-3p hsa-miR-152-3p hsa-miR-153-3p hsa-miR-154-5p hsa-miR-155-5p
hsa-miR-1587 hsa-miR-15a-5p hsa-miR-15b-5p hsa-miR-16-5p hsa-miR-17-5p hsa-miR-181a-5p hsa-miR-181b-5p hsa-miR-181c-5p hsa-miR-181d-5p hsa-miR-182-5p hsa-miR-1825 hsa-miR-1827 hsa-miR-183-3p hsa-miR-183-5p hsa-miR-185-5p hsa-miR-186-3p hsa-miR-186-5p hsa-miR-187-3p hsa-miR-187-5p hsa-miR-188-3p hsa-miR-188-5p hsa-miR-18a-3p hsa-miR-18a-5p hsa-miR-1910-3p hsa-miR-1911-3p
hsa-miR-1914-5p hsa-miR-1915-3p hsa-miR-192-5p hsa-miR-193a-3p hsa-miR-193b-3p hsa-miR-195-3p hsa-miR-195-5p hsa-miR-196a-5p hsa-miR-196b-5p hsa-miR-197-3p hsa-miR-1972 hsa-miR-199a-3p hsa-miR-199a-5p hsa-miR-199b-3p hsa-miR-199b-5p hsa-miR-19a-3p hsa-miR-19a-5p hsa-miR-19b-1-5p hsa-miR-19b-2-5p hsa-miR-19b-3p hsa-miR-202-3p hsa-miR-203a-3p hsa-miR-204-5p hsa-miR-205-3p hsa-miR-205-5p
hsa-miR-2052 hsa-miR-2053 hsa-miR-208a-5p hsa-miR-208b-5p hsa-miR-20a-5p hsa-miR-20b-5p hsa-miR-21-5p hsa-miR-210-3p hsa-miR-211-3p hsa-miR-211-5p hsa-miR-2113 hsa-miR-212-5p hsa-miR-215-3p hsa-miR-215-5p hsa-miR-216a-5p hsa-miR-218-2-3p hsa-miR-218-5p hsa-miR-219a-2-3p hsa-miR-219b-3p hsa-miR-22-3p hsa-miR-221-3p hsa-miR-222-3p hsa-miR-223-3p hsa-miR-223-5p hsa-miR-2276-3p
hsa-miR-2276-5p hsa-miR-2277-3p hsa-miR-2278 hsa-miR-23a-3p hsa-miR-23b-3p hsa-miR-24-1-5p hsa-miR-24-2-5p hsa-miR-24-3p hsa-miR-2467-3p hsa-miR-2467-5p hsa-miR-25-3p hsa-miR-25-5p hsa-miR-2682-3p hsa-miR-26a-5p hsa-miR-26b-3p hsa-miR-26b-5p hsa-miR-27a-3p hsa-miR-296-3p hsa-miR-296-5p hsa-miR-297 hsa-miR-299-3p hsa-miR-299-5p hsa-miR-29a-3p hsa-miR-29b-3p hsa-miR-29c-3p
hsa-miR-301a-3p hsa-miR-301b-3p hsa-miR-302a-3p hsa-miR-302a-5p hsa-miR-302b-3p hsa-miR-302c-3p hsa-miR-302c-5p hsa-miR-302d-3p hsa-miR-302e hsa-miR-302f hsa-miR-3074-5p hsa-miR-30a-5p hsa-miR-30b-3p hsa-miR-30b-5p hsa-miR-30c-1-3p hsa-miR-30c-2-3p hsa-miR-30c-5p hsa-miR-30d-5p hsa-miR-30e-5p hsa-miR-31-3p hsa-miR-31-5p hsa-miR-3119 hsa-miR-3120-3p hsa-miR-3120-5p hsa-miR-3121-3p
hsa-miR-3121-5p hsa-miR-3122 hsa-miR-3123 hsa-miR-3126-3p hsa-miR-3127-3p hsa-miR-3127-5p hsa-miR-3128 hsa-miR-3129-5p hsa-miR-3133 hsa-miR-3135b hsa-miR-3136-3p hsa-miR-3137 hsa-miR-3140-5p hsa-miR-3142 hsa-miR-3148 hsa-miR-3149 hsa-miR-3150b-3p hsa-miR-3151-3p hsa-miR-3152-3p hsa-miR-3152-5p hsa-miR-3153 hsa-miR-3154 hsa-miR-3155a hsa-miR-3155b hsa-miR-3156-3p
hsa-miR-3158-3p hsa-miR-3160-3p hsa-miR-3160-5p hsa-miR-3162-5p hsa-miR-3163 hsa-miR-3164 hsa-miR-3166 hsa-miR-3167 hsa-miR-3168 hsa-miR-3173-3p hsa-miR-3176 hsa-miR-3180-5p hsa-miR-3187-3p hsa-miR-3189-3p hsa-miR-3190-5p hsa-miR-3191-3p hsa-miR-3192-3p hsa-miR-32-5p hsa-miR-320a-3p hsa-miR-324-3p hsa-miR-324-5p hsa-miR-328-3p hsa-miR-328-5p hsa-miR-329-3p hsa-miR-331-3p
hsa-miR-335-3p hsa-miR-335-5p hsa-miR-339-5p hsa-miR-340-3p hsa-miR-340-5p hsa-miR-342-3p hsa-miR-345-3p hsa-miR-34a-5p hsa-miR-34c-5p hsa-miR-3609 hsa-miR-361-5p hsa-miR-3611 hsa-miR-3612 hsa-miR-3613-3p hsa-miR-3613-5p hsa-miR-3614-5p hsa-miR-3616-3p hsa-miR-362-3p hsa-miR-362-5p hsa-miR-3620-5p hsa-miR-3622a-3p hsa-miR-3622b-3p hsa-miR-3622b-5p hsa-miR-363-3p hsa-miR-363-5p
hsa-miR-3648 hsa-miR-3650 hsa-miR-3651 hsa-miR-3652 hsa-miR-3657 hsa-miR-3658 hsa-miR-3659 hsa-miR-3662 hsa-miR-3664-3p hsa-miR-3664-5p hsa-miR-3665 hsa-miR-3666 hsa-miR-3667-3p hsa-miR-367-3p hsa-miR-3672 hsa-miR-3675-3p hsa-miR-3685 hsa-miR-3686 hsa-miR-3689a-3p hsa-miR-3689b-3p hsa-miR-3689c hsa-miR-370-3p hsa-miR-3714 hsa-miR-372-3p hsa-miR-373-3p
hsa-miR-375-3p hsa-miR-376a-3p hsa-miR-376a-5p hsa-miR-377-3p hsa-miR-377-5p hsa-miR-378a-3p hsa-miR-378a-5p hsa-miR-378g hsa-miR-378j hsa-miR-381-3p hsa-miR-382-3p hsa-miR-382-5p hsa-miR-383-3p hsa-miR-384 hsa-miR-3910 hsa-miR-3912-3p hsa-miR-3913-3p hsa-miR-3913-5p hsa-miR-3917 hsa-miR-3918 hsa-miR-3919 hsa-miR-3922-3p hsa-miR-3926 hsa-miR-3929 hsa-miR-3934-3p
hsa-miR-3934-5p hsa-miR-3937 hsa-miR-3940-3p hsa-miR-3940-5p hsa-miR-3941 hsa-miR-3942-3p hsa-miR-3973 hsa-miR-3977 hsa-miR-412-3p hsa-miR-421 hsa-miR-423-3p hsa-miR-424-5p hsa-miR-425-5p hsa-miR-4257 hsa-miR-4262 hsa-miR-4266 hsa-miR-4268 hsa-miR-4270 hsa-miR-4272 hsa-miR-4275 hsa-miR-4276 hsa-miR-4279 hsa-miR-4282 hsa-miR-4284 hsa-miR-4294
hsa-miR-4295 hsa-miR-4301 hsa-miR-4306 hsa-miR-4307 hsa-miR-4310 hsa-miR-4311 hsa-miR-4317 hsa-miR-4319 hsa-miR-4326 hsa-miR-4330 hsa-miR-4421 hsa-miR-4424 hsa-miR-4428 hsa-miR-4429 hsa-miR-4430 hsa-miR-4432 hsa-miR-4433a-3p hsa-miR-4436b-3p hsa-miR-4438 hsa-miR-4441 hsa-miR-4446-3p hsa-miR-4447 hsa-miR-4448 hsa-miR-4452 hsa-miR-4453
hsa-miR-4455 hsa-miR-4458 hsa-miR-4465 hsa-miR-4466 hsa-miR-4467 hsa-miR-4468 hsa-miR-4470 hsa-miR-4472 hsa-miR-4473 hsa-miR-4474-5p hsa-miR-4476 hsa-miR-4477a hsa-miR-4478 hsa-miR-4481 hsa-miR-4483 hsa-miR-4484 hsa-miR-4485-5p hsa-miR-4487 hsa-miR-4488 hsa-miR-4491 hsa-miR-4492 hsa-miR-4495 hsa-miR-4498 hsa-miR-449a hsa-miR-449b-5p
hsa-miR-4500 hsa-miR-4501 hsa-miR-4503 hsa-miR-4505 hsa-miR-4506 hsa-miR-4507 hsa-miR-4509 hsa-miR-450a-1-3p hsa-miR-4518 hsa-miR-4522 hsa-miR-4524a-3p hsa-miR-4524a-5p hsa-miR-4524b-5p hsa-miR-4528 hsa-miR-4529-5p hsa-miR-4536-5p hsa-miR-4538 hsa-miR-4539 hsa-miR-454-3p hsa-miR-455-3p hsa-miR-4632-5p hsa-miR-4639-3p hsa-miR-4644 hsa-miR-4645-3p hsa-miR-4649-3p
hsa-miR-4651 hsa-miR-4656 hsa-miR-4657 hsa-miR-4658 hsa-miR-4659a-3p hsa-miR-4659b-3p hsa-miR-4660 hsa-miR-4668-5p hsa-miR-4669 hsa-miR-4671-3p hsa-miR-4675 hsa-miR-4679 hsa-miR-4681 hsa-miR-4684-5p hsa-miR-4689 hsa-miR-4695-3p hsa-miR-4697-5p hsa-miR-4699-3p hsa-miR-4708-3p hsa-miR-4709-5p hsa-miR-4711-3p hsa-miR-4720-5p hsa-miR-4721 hsa-miR-4722-5p hsa-miR-4726-3p
hsa-miR-4728-5p hsa-miR-4732-3p hsa-miR-4739 hsa-miR-4741 hsa-miR-4744 hsa-miR-4745-5p hsa-miR-4751 hsa-miR-4753-3p hsa-miR-4755-3p hsa-miR-4755-5p hsa-miR-4756-3p hsa-miR-4756-5p hsa-miR-4757-5p hsa-miR-4758-5p hsa-miR-4760-5p hsa-miR-4762-3p hsa-miR-4766-5p hsa-miR-4767 hsa-miR-4768-3p hsa-miR-4768-5p hsa-miR-4772-3p hsa-miR-4774-3p hsa-miR-4775 hsa-miR-4777-5p hsa-miR-4779
hsa-miR-4782-5p hsa-miR-4784 hsa-miR-4786-5p hsa-miR-4789-5p hsa-miR-4790-3p hsa-miR-4793-3p hsa-miR-4796-3p hsa-miR-4799-3p hsa-miR-4799-5p hsa-miR-483-3p hsa-miR-484 hsa-miR-485-3p hsa-miR-485-5p hsa-miR-487a-3p hsa-miR-489-3p hsa-miR-491-3p hsa-miR-494-3p hsa-miR-497-3p hsa-miR-497-5p hsa-miR-5001-3p hsa-miR-5001-5p hsa-miR-5003-5p hsa-miR-5004-5p hsa-miR-5006-3p hsa-miR-500a-5p
hsa-miR-500b-3p hsa-miR-501-3p hsa-miR-5010-3p hsa-miR-5011-5p hsa-miR-502-3p hsa-miR-503-5p hsa-miR-504-3p hsa-miR-5047 hsa-miR-505-3p hsa-miR-505-5p hsa-miR-508-3p hsa-miR-5088-5p hsa-miR-509-3-5p hsa-miR-510-3p hsa-miR-5100 hsa-miR-511-3p hsa-miR-512-3p hsa-miR-513b-3p hsa-miR-517-5p hsa-miR-5186 hsa-miR-5189-3p hsa-miR-518a-5p hsa-miR-518c-5p hsa-miR-518d-5p hsa-miR-518e-5p
hsa-miR-518f-5p hsa-miR-5192 hsa-miR-5197-3p hsa-miR-519a-3p hsa-miR-519a-5p hsa-miR-519b-3p hsa-miR-519b-5p hsa-miR-519c-3p hsa-miR-519c-5p hsa-miR-519d-3p hsa-miR-520a-3p hsa-miR-520a-5p hsa-miR-520b-3p hsa-miR-520c-3p hsa-miR-520c-5p hsa-miR-520d-3p hsa-miR-520d-5p hsa-miR-520e-3p hsa-miR-520f-3p hsa-miR-520g-3p hsa-miR-520h hsa-miR-522-5p hsa-miR-523-5p hsa-miR-524-5p hsa-miR-525-5p
hsa-miR-526a-5p hsa-miR-526b-3p hsa-miR-527 hsa-miR-539-3p hsa-miR-539-5p hsa-miR-541-3p hsa-miR-543 hsa-miR-544a hsa-miR-545-5p hsa-miR-548a-5p hsa-miR-548aa hsa-miR-548ab hsa-miR-548ac hsa-miR-548ad-5p hsa-miR-548ae-5p hsa-miR-548ag hsa-miR-548ah-5p hsa-miR-548ai hsa-miR-548aj-5p hsa-miR-548ak hsa-miR-548am-5p hsa-miR-548an hsa-miR-548ap-3p hsa-miR-548ap-5p hsa-miR-548aq-5p
hsa-miR-548ar-5p hsa-miR-548as-3p hsa-miR-548as-5p hsa-miR-548at-3p hsa-miR-548au-3p hsa-miR-548au-5p hsa-miR-548av-5p hsa-miR-548aw hsa-miR-548ay-3p hsa-miR-548ay-5p hsa-miR-548az-5p hsa-miR-548b-3p hsa-miR-548b-5p hsa-miR-548ba hsa-miR-548bb-3p hsa-miR-548bb-5p hsa-miR-548c-3p hsa-miR-548c-5p hsa-miR-548d-3p hsa-miR-548d-5p hsa-miR-548e-5p hsa-miR-548f-5p hsa-miR-548g-5p hsa-miR-548h-3p hsa-miR-548h-5p
hsa-miR-548i hsa-miR-548j-5p hsa-miR-548k hsa-miR-548l hsa-miR-548n hsa-miR-548o-5p hsa-miR-548s hsa-miR-548t-3p hsa-miR-548t-5p hsa-miR-548u hsa-miR-548v hsa-miR-548w hsa-miR-548x-5p hsa-miR-548y hsa-miR-548z hsa-miR-552-5p hsa-miR-554 hsa-miR-556-5p hsa-miR-5571-3p hsa-miR-5571-5p hsa-miR-5579-3p hsa-miR-5579-5p hsa-miR-558 hsa-miR-5580-3p hsa-miR-5583-3p
hsa-miR-5584-3p hsa-miR-5584-5p hsa-miR-5586-5p hsa-miR-5588-5p hsa-miR-5589-3p hsa-miR-559 hsa-miR-5590-3p hsa-miR-564 hsa-miR-567 hsa-miR-568 hsa-miR-5681b hsa-miR-5682 hsa-miR-5683 hsa-miR-5691 hsa-miR-5692a hsa-miR-5693 hsa-miR-5698 hsa-miR-5699-3p hsa-miR-570-5p hsa-miR-5701 hsa-miR-5702 hsa-miR-5706 hsa-miR-574-3p hsa-miR-574-5p hsa-miR-576-3p
hsa-miR-577 hsa-miR-578 hsa-miR-5787 hsa-miR-581 hsa-miR-583 hsa-miR-586 hsa-miR-590-3p hsa-miR-591 hsa-miR-593-5p hsa-miR-602 hsa-miR-603 hsa-miR-605-5p hsa-miR-6072 hsa-miR-6075 hsa-miR-608 hsa-miR-6081 hsa-miR-6083 hsa-miR-6086 hsa-miR-6131 hsa-miR-615-3p hsa-miR-616-3p hsa-miR-623 hsa-miR-633 hsa-miR-635 hsa-miR-642a-3p
hsa-miR-642a-5p hsa-miR-642b-3p hsa-miR-646 hsa-miR-648 hsa-miR-6499-3p hsa-miR-6499-5p hsa-miR-650 hsa-miR-6500-3p hsa-miR-6501-3p hsa-miR-6504-3p hsa-miR-6507-5p hsa-miR-6511a-5p hsa-miR-6511b-5p hsa-miR-6512-5p hsa-miR-6513-5p hsa-miR-6515-3p hsa-miR-6516-3p hsa-miR-6516-5p hsa-miR-652-3p hsa-miR-654-5p hsa-miR-656-3p hsa-miR-657 hsa-miR-658 hsa-miR-659-5p hsa-miR-660-3p
hsa-miR-665 hsa-miR-668-3p hsa-miR-670-5p hsa-miR-6719-3p hsa-miR-6721-5p hsa-miR-6726-3p hsa-miR-6731-5p hsa-miR-6733-5p hsa-miR-6734-5p hsa-miR-6735-5p hsa-miR-6736-3p hsa-miR-6739-3p hsa-miR-6739-5p hsa-miR-6740-3p hsa-miR-6741-3p hsa-miR-6744-3p hsa-miR-6745 hsa-miR-6746-5p hsa-miR-6748-3p hsa-miR-6748-5p hsa-miR-675-5p hsa-miR-6750-5p hsa-miR-6751-5p hsa-miR-6752-5p hsa-miR-6753-5p
hsa-miR-6754-3p hsa-miR-6754-5p hsa-miR-6756-3p hsa-miR-6756-5p hsa-miR-6758-3p hsa-miR-6760-3p hsa-miR-6760-5p hsa-miR-6764-5p hsa-miR-6765-3p hsa-miR-6766-5p hsa-miR-6768-3p hsa-miR-6768-5p hsa-miR-6769a-5p hsa-miR-6769b-5p hsa-miR-6770-3p hsa-miR-6771-3p hsa-miR-6771-5p hsa-miR-6772-3p hsa-miR-6773-3p hsa-miR-6774-5p hsa-miR-6778-3p hsa-miR-6778-5p hsa-miR-6779-3p hsa-miR-6779-5p hsa-miR-6780a-3p
hsa-miR-6780a-5p hsa-miR-6781-3p hsa-miR-6782-5p hsa-miR-6784-5p hsa-miR-6785-5p hsa-miR-6787-3p hsa-miR-6788-5p hsa-miR-6790-3p hsa-miR-6790-5p hsa-miR-6791-3p hsa-miR-6794-3p hsa-miR-6795-5p hsa-miR-6799-5p hsa-miR-6803-5p hsa-miR-6805-3p hsa-miR-6807-5p hsa-miR-6808-5p hsa-miR-6809-3p hsa-miR-6809-5p hsa-miR-6811-5p hsa-miR-6816-3p hsa-miR-6817-3p hsa-miR-6818-5p hsa-miR-6820-3p hsa-miR-6821-3p
hsa-miR-6822-5p hsa-miR-6826-5p hsa-miR-6827-3p hsa-miR-6827-5p hsa-miR-6829-3p hsa-miR-6829-5p hsa-miR-6831-3p hsa-miR-6833-3p hsa-miR-6834-5p hsa-miR-6835-3p hsa-miR-6835-5p hsa-miR-6836-3p hsa-miR-6837-3p hsa-miR-6838-5p hsa-miR-6839-3p hsa-miR-6839-5p hsa-miR-6840-3p hsa-miR-6842-5p hsa-miR-6845-3p hsa-miR-6847-3p hsa-miR-6849-3p hsa-miR-6858-3p hsa-miR-6858-5p hsa-miR-6864-3p hsa-miR-6866-3p
hsa-miR-6867-5p hsa-miR-6868-5p hsa-miR-6871-3p hsa-miR-6873-3p hsa-miR-6874-3p hsa-miR-6875-3p hsa-miR-6876-5p hsa-miR-6878-5p hsa-miR-6879-3p hsa-miR-6879-5p hsa-miR-6881-3p hsa-miR-6883-5p hsa-miR-6884-5p hsa-miR-6885-5p hsa-miR-6887-5p hsa-miR-6888-3p hsa-miR-6888-5p hsa-miR-6890-3p hsa-miR-6891-3p hsa-miR-6891-5p hsa-miR-6892-3p hsa-miR-6893-3p hsa-miR-6893-5p hsa-miR-7-5p hsa-miR-7106-5p
hsa-miR-7109-5p hsa-miR-7110-3p hsa-miR-7110-5p hsa-miR-7111-3p hsa-miR-7112-3p hsa-miR-7112-5p hsa-miR-7113-5p hsa-miR-7151-3p hsa-miR-7152-3p hsa-miR-7152-5p hsa-miR-7154-3p hsa-miR-7155-3p hsa-miR-7156-3p hsa-miR-7157-5p hsa-miR-7158-5p hsa-miR-7159-3p hsa-miR-7159-5p hsa-miR-7160-5p hsa-miR-7161-5p hsa-miR-7162-3p hsa-miR-759 hsa-miR-760 hsa-miR-762 hsa-miR-764 hsa-miR-765
hsa-miR-766-3p hsa-miR-767-5p hsa-miR-769-5p hsa-miR-770-5p hsa-miR-7843-5p hsa-miR-7975 hsa-miR-7977 hsa-miR-8054 hsa-miR-8055 hsa-miR-8061 hsa-miR-8066 hsa-miR-8076 hsa-miR-8077 hsa-miR-8085 hsa-miR-8087 hsa-miR-8485 hsa-miR-873-5p hsa-miR-874-3p hsa-miR-874-5p hsa-miR-876-5p hsa-miR-877-3p hsa-miR-877-5p hsa-miR-885-3p hsa-miR-887-5p hsa-miR-891a-3p
hsa-miR-892a hsa-miR-922 hsa-miR-92a-1-5p hsa-miR-92a-3p hsa-miR-92b-3p hsa-miR-93-3p hsa-miR-93-5p hsa-miR-935 hsa-miR-939-5p hsa-miR-940 hsa-miR-941 hsa-miR-942-3p hsa-miR-942-5p hsa-miR-943 hsa-miR-944 hsa-miR-9500 hsa-miR-96-3p hsa-miR-96-5p hsa-miR-98-5p hsa-miR-99a-3p hsa-miR-99a-5p

microRNA set: spindle (GO:0005819)
